# negative regulation of bone development

Organism: Gallus gallus
Source: Gene Ontology annotations
Aspect: biological process
Evidence codes: IMP mutant phenotype; ISS sequence or structural similarity

Any process that stops, prevents or reduces the frequency, rate or extent of bone development.

Genes annotated directly (2):
- BGLAP (bone gamma-carboxyglutamate protein): involved in, ISS
- SOX9 (SRY-box 9): involved in, IMP PMID:22510437

Identifier: GO:1903011
Synonyms: down regulation of bone development; down-regulation of bone development; downregulation of bone development
Parent terms: is a negative regulation of developmental process; is a negative regulation of multicellular organismal process; is a regulation of bone development
Regulates: negatively regulates bone development
